Organism: Homo sapiens
Source: Probes & Drugs

Targets (14):
- ALOX12 (arachidonate 12-lipoxygenase, 12S type): biochemical pActivity 5.15
- RORC (RAR related orphan receptor C): biochemical pActivity 4.8
- IMPA1 (inositol monophosphatase 1): biochemical pActivity 5.1
- FBXO3 (F-box protein 3): biochemical pActivity 5.0
- ALDH1A1 (aldehyde dehydrogenase 1 family member A1): biochemical pActivity 4.9
- PTPN11 (protein tyrosine phosphatase non-receptor type 11): biochemical pActivity 5.05
- HSD17B10 (hydroxysteroid 17-beta dehydrogenase 10): biochemical pActivity 5.25
- TGR: biochemical pActivity 6.15
- FTL (ferritin light chain): biochemical pActivity 4.6
- KMT2A (lysine methyltransferase 2A): biochemical pActivity 5.1
- MEN1 (menin 1): biochemical pActivity 5.1
- HPGD (15-hydroxyprostaglandin dehydrogenase): biochemical pActivity 4.75
- ALOX15 (arachidonate 15-lipoxygenase): biochemical pActivity 6.1
- FFP: biochemical pActivity 4.1

Compound: GI-566036
